# regulation of protein localization to nucleus

Organism: Homo sapiens
Source: Harmonizome dataset GO Biological Process Annotations 2015
Set type: biological process

Any process that modulates the frequency, rate or extent of protein localization to nucleus. (Gene Ontology, GO_1900180)

Genes (166):
AGTR2, AKAP6, ANGPT1, APC2, APOD, AXIN1, AXIN2, BAMBI, BCL3, BMP4, BMP7, BMPR1A, C1QTNF3, CABP1, CCDC22, CCL19, CD27, CD2AP, CD36, CDH1, CDK1, CDK5RAP3, CDKN1A, CHERP, CHP1,
CHP2, CSF3, CYLD, DAB2, DAB2IP, DACT1, DACT3, DMAP1, DYRK2, ECT2, EDA, EDAR, EGF, EGFR, EIF2AK3, EMD, ERBB4, FAF1, FAM89B, FBXW11, FLCN, FLNA, FYN, FZD1, FZD7,
G3BP2, GAS6, GLI3, GNAQ, GREM1, GSK3B, HDAC3, HSP90AB1, HYAL2, IGF1, IL10, IL12B, IL18, IL18R1, IL1B, IL23A, IL6, INS, IPO5, JAK2, JUP, KANK1, KPNA1, LACRT, LEP,
LIF, LITAF, LMNA, LZTS2, MAPK14, MAPK7, MAVS, MBTPS1, MDFI, MDFIC, MED1, MTOR, MXI1, NF1, NF2, NFKBIA, NFKBIE, NFKBIL1, NLRP12, NLRP3, NODAL, OGG1, OTUD7B, PARK7, PARP1,
PARP10, PBLD, PDE2A, PIK3R1, PIK3R2, PKD1, PKD2, PKIA, PKIG, PPM1A, PPM1B, PPP3CA, PPP3CB, PPP3R1, PRDX1, PSMD10, PTGS2, RAB23, RASSF5, RBCK1, RBPMS, RHOA, RIGI, SEMA5A, SFRP2,
SFRP5, SHH, SIN3A, SIRT1, SLC9A1, SMAD3, SMAD4, SMO, SNAI2, SPHK1, SRI, STING1, SUFU, TACC3, TBC1D10C, TEK, TGFB1, TGFB3, TGFBR1, THRA, TLR2, TLR3, TLR4, TLR7, TLR9,
TNF, TNFRSF1A, TNFSF14, TONSL, TPR, TRIM28, TRIM29, TRIM40, TRIP6, TXN, UACA, UBR5, WNT3A, WWTR1, ZIC1, ZPR1

Link: http://amigo.geneontology.org/amigo/term/GO:1900180
